Organism: Mus musculus
Source: Mouse Genome Informatics, Mammalian Phenotype annotations of single-gene genotypes

Genes whose perturbation gives this phenotype (13):
- Mirc20: Mirc20<tm1.1Blel>/Mirc20<tm1.1Blel> PMID:26212322
- Katnb1 (katanin p80 (WD40-containing) subunit B 1): Katnb1<tm1a(EUCOMM)Hmgu>/Katnb1<tm1a(EUCOMM)Hmgu> PMID:25521379
- Tafa2 (TAFA chemokine like family member 2): Tafa2<tm1Zgwg>/Tafa2<tm1Zgwg> PMID:30137205
- Magoh (mago homolog, exon junction complex core component): Magoh<Mos2>/Magoh<+> PMID:27780844
- Malat1 (metastasis associated lung adenocarcinoma transcript 1 (non-coding RNA)): Malat1<tm1.2Dlsp>/Malat1<tm1.2Dlsp> PMID:28093478
- Arglu1 (arginine and glutamate rich 1): Arglu1<tm1a(EUCOMM)Hmgu>/Arglu1<tm1a(EUCOMM)Hmgu> PMID:30698747
- Ercc6l (excision repair cross-complementing rodent repair deficiency complementation group 6 like): Ercc6l<tm1.2Ajlc>/Y PMID:30232008
- Atp7a (ATPase, copper transporting, alpha polypeptide): Atp7a<Mo-Tohm>/Atp7a<+> PMID:16338116
- Hltf (helicase-like transcription factor): Hltf<tm1.2Geno>/Hltf<tm1.2Geno> PMID:23826137
- Ankfy1 (ankyrin repeat and FYVE domain containing 1): Ankfy1<Gt(RRE069)Byg>/Ankfy1<+> PMID:28588446
- Pnkp (polynucleotide kinase 3'- phosphatase): Pnkp<tm1Pmc>/Pnkp<tm1Pmc> PMID:26290337
- Htra2 (HtrA serine peptidase 2): Htra2<tm1.2Hohj>/Htra2<tm1.2Hohj> PMID:25531304
- Dnm1l (dynamin 1-like): Dnm1l<tm1.2Miha>/Dnm1l<tm1.2Miha> PMID:19578372

Further genes annotated to more specific terms (18):
Bcl10, Cdkn1c, Cep63, Ctsd, Fbln1, Hexb, Hoxa1, Icmt, Lig4, Luzp1, Mad2l2, Megf10, Nr4a2, Pitpna, Pole4, Pou1f1, Vac14, Wdr62

Phenotype: increased brain apoptosis
increase in the number of cells of the brain undergoing programmed cell death
Identifier: MP:0014178
Parent terms: is a increased apoptosis; is a abnormal brain physiology
Child terms with annotated genes: increased hindbrain apoptosis (7); increased midbrain apoptosis (3); increased forebrain apoptosis (10)
